Gene list: nucleocytoplasmic transport
Species: Homo sapiens
Database: Harmonizome dataset GO Biological Process Annotations 2023
Description: The directed movement of molecules between the nucleus and the cytoplasm. (Gene Ontology, GO_0006913)
Link: http://amigo.geneontology.org/amigo/term/GO_0006913
Set type: biological process
Association: gene-biological process associations from curated gene annotations
Measurement: association by literature curation

Genes (51):
- RSRC1 (arginine and serine rich coiled-coil 1)
- NUP210 (nucleoporin 210)
- NUP37 (nucleoporin 37)
- NDC1 (NDC1 transmembrane nucleoporin)
- NUP88 (nucleoporin 88)
- RGS14 (regulator of G protein signaling 14)
- AHCTF1 (AT-hook containing transcription factor 1)
- NUP160 (nucleoporin 160)
- MALT1 (MALT1 paracaspase)
- NUP42 (nucleoporin 42)
- ANP32CP (acidic nuclear phosphoprotein 32 family member C, pseudogene)
- LSG1 (large 60S subunit nuclear export GTPase 1)
- NUP155 (nucleoporin 155)
- NUP62 (nucleoporin 62)
- XPO1 (exportin 1)
- ATXN1 (ataxin 1)
- NUP58 (nucleoporin 58)
- TPR (translocated promoter region, nuclear basket protein)
- CDKN1B (cyclin dependent kinase inhibitor 1B)
- RBM15B (RNA binding motif protein 15B)
- NPM1 (nucleophosmin 1)
- NUP98 (nucleoporin 98 and 96 precursor)
- AAAS (aladin WD repeat nucleoporin)
- NUP133 (nucleoporin 133)
- BACH2 (BACH transcriptional regulator 2)
- NUP35 (nucleoporin 35)
- NUP50 (nucleoporin 50)
- NUP107 (nucleoporin 107)
- RAE1 (ribonucleic acid export 1)
- ANP32A (acidic nuclear phosphoprotein 32 family member A)
- CITED1 (Cbp/p300 interacting transactivator with ED-rich tail 1)
- HTATIP2 (HIV-1 Tat interactive protein 2)
- NUP85 (nucleoporin 85)
- GLE1 (GLE1 RNA export mediator)
- POM121 (POM121 transmembrane nucleoporin)
- SEH1L (SEH1 like nucleoporin)
- CDAN1 (codanin 1)
- NUP205 (nucleoporin 205)
- NUP43 (nucleoporin 43)
- NUP214 (nucleoporin 214)
- NUP93 (nucleoporin 93)
- NUP54 (nucleoporin 54)
- UBE2I (ubiquitin conjugating enzyme E2 I)
- HNRNPA1 (heterogeneous nuclear ribonucleoprotein A1)
- RITA1 (RBPJ interacting and tubulin associated 1)
- SEC13 (SEC13 homolog, nuclear pore and COPII component)
- NEMF (nuclear export mediator factor)
- RANBP2 (RAN binding protein 2)
- NUP153 (nucleoporin 153)
- RANGAP1 (Ran GTPase activating protein 1)
- NUP188 (nucleoporin 188)
